# 2'-5'-oligoadenylate synthetase activity

Organism: Mus musculus
Source: Gene Ontology annotations
Aspect: molecular function
Evidence codes: IBA biological aspect of ancestor; IDA direct assay; IEA electronic annotation; ISO sequence orthology

Catalysis of the reaction: ATP = pppA(2'p5'A)n oligomers. This reaction requires the binding of double-stranded RNA.

Genes annotated directly (4):
- Oas1a (2'-5' oligoadenylate synthetase 1A): enables, IDA PMID:12396720; IDA PMID:15899864; IDA PMID:21056894; IDA PMID:2171206; 3 more
- Oas2 (2'-5' oligoadenylate synthetase 2): enables, IDA PMID:12396720; IDA PMID:15865429; IDA PMID:29117179; IEA; 2 more
- Oas3 (2'-5' oligoadenylate synthetase 3): enables, IDA PMID:12396720; IEA; IBA; ISO
- Oasl2 (2'-5' oligoadenylate synthetase-like 2): enables, IDA PMID:10395668; IDA PMID:12396720; IDA PMID:12799444; IEA; 1 more

Genes annotated directly: enables, ISO (5):
Oas1c Oas1d Oas1e Oas1f Oas1h

Shown not to apply (4):
- Oas1c : enables, IDA PMID:11418248; IBA
- Oas1d : enables, IDA PMID:12396720; IDA PMID:15899864; IBA
- Oas1e : enables, IBA
- Oasl1 (2'-5' oligoadenylate synthetase-like 1): enables, IDA PMID:12396720; IDA PMID:12799444

Identifier: GO:0001730
Synonyms: (2-5')oligo(A) synthetase activity; 2'-5' oligoadenylate synthetase activity; 2-5A synthetase activity; oligo-2',5'-adenylate synthetase activity
Parent terms: is a adenylyltransferase activity
